# endonucleolytic cleavage to generate mature 3'-end of SSU-rRNA from (SSU-rRNA, 5.8S rRNA, LSU-rRNA)

Organism: Candida albicans SC5314
Source: Gene Ontology annotations
Aspect: biological process
Evidence codes: IBA biological aspect of ancestor

Endonucleolytic cleavage at the 3'-end of the SSU-rRNA from an originally tricistronic rRNA transcript that contained the Small Subunit (SSU) rRNA, the 5.8S rRNA, and the Large Subunit (LSU) rRNA in that order from 5' to 3' along the primary transcript, to produce the mature end of the SSU-rRNA.

Genes annotated directly (1):
- RPS21B (40S ribosomal protein eS21): involved in, IBA

Identifier: GO:0000461
Parent terms: is a endonucleolytic cleavage of tricistronic rRNA transcript (SSU-rRNA, 5.8S rRNA, LSU-rRNA); is a rRNA 3'-end processing; part of maturation of SSU-rRNA from tricistronic rRNA transcript (SSU-rRNA, 5.8S rRNA, LSU-rRNA)
